Organism: Candida tropicalis MYA-3404
Source: Gene Ontology annotations
Aspect: molecular function
Evidence codes: IEA electronic annotation

Genes annotated directly (1):
- WAL1 (actin-binding protein): enables, IEA

GO term: voltage-gated potassium channel activity
Enables the transmembrane transfer of a potassium ion by a voltage-gated channel. A voltage-gated channel is a channel whose open state is dependent on the voltage across the membrane in which it is embedded.
Identifier: GO:0005249
Synonyms: voltage gated potassium channel activity; voltage-dependent potassium channel activity; voltage-gated potassium ion channel activity; voltage-sensitive potassium channel
Parent terms: is a potassium channel activity; is a voltage-gated monoatomic cation channel activity
